Organism: Homo sapiens
Source: DSigDB
Evidence: kinase inhibitor profiling, MRC panel

Targets (11):
- ABL1 (ABL proto-oncogene 1, non-receptor tyrosine kinase): 3.0% of control activity at 1.00uM
- DDR2 (discoidin domain receptor tyrosine kinase 2): 2.0% of control activity at 1.00uM
- EPHA2 (EPH receptor A2): 14.0% of control activity at 1.00uM
- EPHA4 (EPH receptor A4): 7.0% of control activity at 1.00uM
- EPHB1 (EPH receptor B1): 13.0% of control activity at 1.00uM
- EPHB4 (EPH receptor B4): 8.0% of control activity at 1.00uM
- PTK6 (protein tyrosine kinase 6): 3.0% of control activity at 1.00uM
- RIPK2 (receptor interacting serine/threonine kinase 2): 14.0% of control activity at 1.00uM
- SIK2 (salt inducible kinase 2): 10.0% of control activity at 1.00uM
- SRC (SRC proto-oncogene, non-receptor tyrosine kinase): 3.0% of control activity at 0.10uM; 1.0% of control activity at 1.00uM
- YES1 (YES proto-oncogene 1, Src family tyrosine kinase): 9.0% of control activity at 1.00uM

Compound: Saracatinib (AZD0530)
